Transcription factor: GLYR1 (glyoxylate reductase 1 homolog)
Species: Homo sapiens
Database: ChEA3 tissue library, hematopoietic
Content: genes co-expressed with the factor in samples of this tissue

Co-expressed genes (300):
PTBP1, MTA2, U2AF2, PPP6R1, NEURL4, CALM3, GANAB, EIF4G1, HNRNPK, MAZ, KHSRP, HNRNPUL2-BSCL2, HDGF, SDF4, NOP9, CHTF8, PRPF19, FBXL19, SENP3, LMNB1, HNRNPUL1, UBTF, SCRIB, HNRNPM, TRAF7,
HNRNPUL2, PRR12, TELO2, TRIM28, USP5, PRRC2A, EIF4A1, HNRNPL, NELFB, INPPL1, ATXN2L, ANAPC2, EIF5A, DCAF15, SRRT, NACC1, LMNB2, SLC39A7, SEC61A1, TLN1, GNB1, AP3D1, CLPTM1, EIF4H, ATP1A1,
ZBTB12, HIRA, SRRM2, PPP1R9B, HNRNPAB, YBX1, AKT1, ZNF768, DNM2, SCAF1, PSMD3, PBX2, ACTR2, POLR2A, RPL6, ILF3, APH1A, PFN1, MTA1, NDOR1, ACTN4, MYH9, CCAR2, TTLL12, UBA1,
WDR5, KIFC1, SH3BP5L, MARK2, CFL1, HNRNPA2B1, ARHGEF2, BAG6, DGKZ, SNRNP70, ARHGDIA, TSC22D4, YKT6, TACC3, CNOT3, PCBP1, SRSF1, EEF2, KDM5C, GSK3A, CLCN7, AP1B1, SF3A2, FUS, YWHAG,
CSNK1G2, DAZAP1, CLUH, GNAI2, DDB1, GRK2, SF3A1, KLF16, ATXN7L3, TMEM259, USP19, BLTP2, SPN, ACIN1, SURF4, CALR, CAPN15, REXO1, TMEM102, ESRRA, RAB35, LRRC59, MACROH2A1, MSN, PDIA3,
CPSF7, SREBF2, UPF1, P4HB, ATP13A1, SART1, CSK, NUP210, RAB5C, RALY, SND1, KCNAB2, LAMP1, CENPB, CAPN1, TAF15, CTC-281F24.5, DDX54, PCNX3, ATP2A2, PKN1, RCC2, PNPLA6, MGAT4B, H2AX,
CCDC106, INO80E, UNC13D, ZNF777, ATAD3A, RAVER1, ZNF598, INTS1, RBM42, HCFC1, DNAJC5, CHD3, RPS2, ACADVL, SSRP1, ISY1-RAB43, ERF, VCP, PPP1R12C, RECQL4, EIF3B, ANP32A, LRFN4, LSM14B, DYNLL2,
ABHD16B, SERBP1, EIF4G2, CEP131, SAFB, RP11-343C2.11, GTF2H4, SBF1, CHERP, CPSF1, PCYT2, HMGA1, IDH2, UBE2M, TMEM250, WDTC1, PIEZO1, SLC38A10, MOGS, HNRNPA3, OGDH, TMEM129, MLC1, NUCLEOLIN, AK2,
POM121, PRPF8, PPP6R2, DDX39B, ESYT1, PPP3R1, MLLT1, GRAMD4, GNB2, SMARCB1, PFKL, CMTR1, ABHD17A, IMPDH1, LPCAT1, EWSR1, CCNA2, FURIN, SLC7A1, ZSWIM3, ZNF646, SF1, WDR1, GATAD2A, ADD1,
FLNA, TTYH3, RACGAP1, PACSIN2, NUMA1, WDR81, KMT2D, NCOR2, STIP1, GRK6, LARP1, PKM, RPL22, SUN2, TBC1D9B, DNMT1, OS9, LASP1, PHRF1, KHDRBS1, SCYL1, LDB1, HDAC1, SLC52A2, ZNF865,
CIC, RAI1, POLDIP2, ZDHHC8, ARFGAP1, LRP5, HDAC10, SH3BP1, RAB40C, WASH5P, PES1, MAT2A, CLASRP, PGAP6, WDR82, CICP14, HDLBP, USP20, SREBF1, ZBTB7B, CORO1A, DGCR2, ARHGEF1, C1QBP, PFDN6,
TAOK2, FKBP4, IRAK1, RP4-816N1.8, ZC3H7B, RASA3, PPAN-P2RY11, ATP2A3, WBP1LP2, VARS1, C11orf42, CORO1B, TOMM40, SEPTIN9, LMF2, ISOC2, HYOU1, ACTG1, MCM2, GMIP, FERMT3, PLK1, NRROS, RPS6KA1, FZR1
